# HINFP (histone H4 transcription factor)

Organism: Homo sapiens
Source: ChEA3 tissue library, adipose
Content: genes co-expressed with the factor in samples of this tissue

Co-expressed genes (300):
MOGAT3, LRRC69, CDH7, WDR31, RP11-229P13.2, PRRG3, PDZD7, CYP1A2, HEPACAM, TNFRSF13C, PXMP4, BTBD7P1, RIC3, RP5-994D16.11, ZNF570, GDPGP1, NPFFR1, KAT7, MARVELD3, ANKS1B, SKIDA1, SLC15A1, RP11-617J18.1, ZNF70, RND2,
RIPPLY3, CEP41, ZNF527, ASB15, SHOX, PLCE1, ZNF100, TRIM41, SPATA17, CTSLP2, TOX4, LLNLF-187D8.1, ONECUT2, LRRC4C, AMER3, DNMT3A, SYT14, APOBEC3D, AC073055.2, RP11-480O10.2, PPARA, ATP1B2, SRCIN1, ADH6, NUDT6,
CPEB1, RP11-350G24.2, RUNX3, RPS2P45, PARD6B, RP11-93O17.2, KIAA1210, AFMID, OCLN, CNR2, CELF4, RP11-334E6.2, SYT12, PCDHB9, AC000367.1, CCNI2, IL5RA, RP11-473P24.2, MS4A10, RAD51C, PAK3, SLITRK5, PAX1, GINS4, NPAS3,
PCNX2, FAM110B, RP11-503N18.5, ZNF268, CTD-2369P2.10, TRIM72, ZNF578, HMGN1P14, SAG, FAM234B, LIPH, KCNMB1, RAD52, RP4-569D19.5, ERCC4, TMPRSS3, RP11-628J14.1, ZNF66, EPPK1, OSBPL6, GJD2, COMMD4, CNKSR2, RPS3AP46, ZNF284,
RP11-38O23.4, PCDHB1, GABBR2, SFI1, UBTFL9, SLC3A1, EFCAB11, MPZL3, PRRT2, PIGX, GPR35, PRLHR, FAM110D, SLC17A8, GRM3, GCNT4, CACNG2, MYO15A, STRIP2, ZSWIM1, USP49, PGBD4, GPR157, SYT5, PLEKHA3,
ZBTB20, SPATA4, KXD1, NCALD, PITX1, ZBTB8B, U2AF1L4, MYO9A, EYA1, SCYL3, CD47, ALG14, CAMK2B, TBR1, SRSF6, PCDHA5, MMS22L, ZNF414, PPIAL4G, RP11-43P5.1, AC091493.1, PAX5, ARID3A, ZNF652, PIAS2,
EEF1A1P14, TIMM50, HNF1B, GPR85, INTS6, SDC3, ANK3, ZNF333, CPNE5, ZNF506, COA6, PDGFA, VRK3, TIAL1, SLC41A2, PCSK6, NT5DC3, ABHD18, BCDIN3D, AL513523.1, AL513523.2, FGF18, CDC42SE1, CTD-2062F14.2, ZNF836,
RBM41, HAUS5, SENP2, CELF5, ZNF26, STK31, CCR4, KPNB1, ACSL6, RPGRIP1, KCNJ3, KICS2, SUZ12P1, SCN3B, ZDHHC2, KSR2, SLC35F1, ZNF286B, MYOG, RSRC1, RBM23, ZNF280B, RAD54L2, DCLRE1C, EGLN3,
CFAP157, C16orf54, KCNJ2, CSMD1, SHISA2, ZNG1E, RALYL, METTL2A, KCNMB4, GBP1P1, ELAVL3, RP11-217O12.1, BMPR1B, LRRC37A, AHDC1, DNASE1, GPATCH2, ZNF546, PPIL6, BTBD9, MIR1915HG, DLX6, CEP43, MRPS23, GRIN2A,
SLX4IP, NMD3, P2RX4, FAM76A, MIR9-1HG, SLC25A45, KAT8, CYCSP35, CHST5, PPM1N, CD226, B3GAT2, TRIM38, KBTBD7, FANK1, PIGR, EMX2, LANCL3, SLC14A1, TTLL5, TRIM59, TBX5, MMACHC, SRGAP1, GEMIN6,
NHLRC2, CDKL1, AC073065.3, SLC30A7, ZNF688, SHROOM1, CACNA1A, SLC60A2P1, PTGIR, SCIN, SNX27, WNT3, MIMS1, TFAP2C, KCNJ15, NTNG1, TNFSF13B, FBXO48, SLC26A4, LDB3, CEBPZOS, RAB12, MYO3B, HACE1, RP11-583F2.1,
YWHAQP5, TTC7B, FGF8, TBC1D7, MIXL1, RNASEH2B, PRKN, CNGB1, MEMO1, FOXL2NB, CREG2, HDAC9, SYCP3, SAMD12, CNNM2, ACVR2A, MIA2, WDR36, SLC25A48, TVP23A, CES3, SCUBE1, HIVEP3, DPF3, EFR3B
